microRNA set: maintenance of protein location in plasma membrane (GO:0072660)
Species: Homo sapiens
Database: miEAA, GO Annotations indirect mature

microRNAs (25):
hsa-miR-101-5p, hsa-miR-185-5p, hsa-miR-216b-3p, hsa-miR-218-5p, hsa-miR-34a-5p, hsa-miR-375-3p, hsa-miR-4306, hsa-miR-4311, hsa-miR-4448, hsa-miR-4510, hsa-miR-4644, hsa-miR-503-5p, hsa-miR-583, hsa-miR-598-5p, hsa-miR-603, hsa-miR-6127, hsa-miR-6129, hsa-miR-6130, hsa-miR-6133, hsa-miR-6731-5p, hsa-miR-6760-5p, hsa-miR-6873-5p, hsa-miR-8085, hsa-miR-8088, hsa-miR-8485
